Organism: Caenorhabditis elegans
Source: Gene Ontology annotations (part 1 of 4)
Aspect: molecular function
Further genes annotated only to more specific terms: 986
Evidence codes: IPI physical interaction; ISS sequence or structural similarity

Genes annotated directly (1121):
- cam-1: enables, IPI with dsh-1 PMID:20711352
- F53B3.3: enables, IPI with alp-1 PMID:14704431; IPI with alp-1 PMID:19123269
- his-25: enables, IPI with hpl-2 PMID:23028351
- gcn-1: enables, IPI with abcf-3 PMID:25101958
- pas-2: enables, IPI with pas-6 PMID:11559592; IPI with nsf-1 PMID:11559592
- rfc-4: enables, IPI with rfc-3 PMID:14704431
- hyls-1: enables, IPI with sas-4 PMID:19656802
- W03F9.2: enables, IPI with gla-3 PMID:19123269; IPI with gla-3 PMID:23791784
- paxt-1: enables, IPI with xrn-2 PMID:26779609
- madd-2 (E3 ubiquitin-protein ligase TRIM9): enables, IPI with unc-73 PMID:20627078
- prx-19: enables, IPI with tomm-20 PMID:14704431; IPI with tomm-20 PMID:19123269
- cup-2: enables, IPI with snx-1 PMID:19123269
- phm-2: enables, IPI with sorb-1 PMID:19447967; IPI with abi-1 PMID:19447967; IPI with sorb-1 PMID:23549480; IPI with abi-1 PMID:23549480
- ima-2: enables, IPI with UniProtKB:Q14974 PMID:11311162; IPI with akir-1 PMID:30563860
- bag-1: enables, IPI with Y43F8B.2 PMID:14704431; IPI with Y43F8B.2 PMID:19123269
- lin-53: enables, IPI with lin-37 PMID:10615043; IPI with lin-37 PMID:17075059; IPI with rba-1 PMID:17506990; IPI with lin-35 PMID:9875852
- rde-2: enables, IPI with mut-7 PMID:15653635; IPI with mut-7 PMID:19123269
- mog-5: enables, IPI with mep-1 PMID:12088146
- dcr-1: enables, IPI with drh-1 PMID:16439208; IPI with eri-1 PMID:16439208; IPI with eri-5 PMID:16439208; IPI with eri-3 PMID:16439208; 4 more
- F20C5.6: enables, IPI with phaf-1 PMID:14704431; IPI with phaf-1 PMID:19123269
- dyrb-1: enables, IPI with dyci-1 PMID:14704431; IPI with dyci-1 PMID:19123269
- dpl-1: enables, IPI with lin-35 PMID:11463372; IPI with efl-1 PMID:11463372
- lit-1: enables, IPI with pop-1 PMID:10380924; IPI with wrm-1 PMID:10380924; IPI with wrm-1 PMID:11560894; IPI with ZK1055.7 PMID:14704431; 11 more
- C05D10.4: enables, IPI with abl-1 PMID:19447967; IPI with abl-1 PMID:23549480
- etc-1: enables, IPI with cyb-1 PMID:23578927; IPI with ify-1 PMID:23578927
- zyx-1: enables, IPI with glh-3 PMID:12435362; IPI with dyc-1 PMID:18094057; IPI with sorb-1 PMID:28978740
- mep-1: enables, IPI with mog-4 PMID:12088146; IPI with mog-1 PMID:12088146; IPI with mog-5 PMID:12088146; IPI with let-418 PMID:12507426; 6 more
- agns-1 (BTB domain-containing protein): enables, IPI with cul-3 PMID:13679922
- K05C4.5: enables, IPI with smn-1 PMID:16964508
- axl-1 (Axin-like protein 1): enables, IPI with dsh-2 PMID:17601533; IPI with bar-1 PMID:17601533; IPI with mig-5 PMID:17601533; IPI with gsk-3 PMID:17601533; 1 more
- rab-39: enables, IPI with rsf-1 PMID:23294242
- sap-49: enables, IPI with sorb-1 PMID:19447967; IPI with sorb-1 PMID:23549480; IPI with src-1 PMID:23549480; IPI with src-1 PMID:26780296
- arrd-24: enables, IPI with Y53F4B.11 PMID:14704431; IPI with Y53F4B.11 PMID:19123269
- toca-2: enables, IPI with UniProtKB:P42768 PMID:19798448; IPI with abi-1 PMID:19798448
- zhp-2: enables, IPI with zhp-1 PMID:19123269; IPI with zhp-1 PMID:29521627
- bmk-1: enables, IPI with air-2 PMID:15548597
- C09G1.4: enables, IPI with alp-1 PMID:14704431; IPI with uso-1 PMID:14704431; IPI with alp-1 PMID:19123269; IPI with uso-1 PMID:19123269; 7 more
- epg-7: enables, IPI with sqst-1 PMID:23530068
- C16B8.3: enables, IPI with uso-1 PMID:14704431; IPI with uso-1 PMID:19123269
- gsp-2: enables, IPI with knl-1 PMID:22331849; IPI with lab-1 PMID:22927794
- secs-1: enables, IPI with abl-1 PMID:19123269; IPI with abl-1 PMID:19447967; IPI with abl-1 PMID:23549480
- zip-11: enables, IPI with cebp-2 PMID:23661758; IPI with cebp-2 PMID:23791784
- fem-2: enables, IPI with fem-2 PMID:11559703; IPI with sel-10 PMID:15306688; IPI with fem-1 PMID:17609115; IPI with tra-1 PMID:17609115; 2 more
- pik-1: enables, IPI with actl-1 PMID:14704431; IPI with actl-1 PMID:28099418
- R07G3.8: enables, IPI with C11E4.6 PMID:14704431; IPI with C11E4.6 PMID:19123269
- crim-1: enables, IPI with crmb-1 PMID:14704431; IPI with lon-1 PMID:14704431; IPI with K08E7.5 PMID:14704431; IPI with Y69H2.3 PMID:14704431; 3 more
- hlh-2: enables, IPI with hlh-10 PMID:19632181
- akir-1: enables, IPI with ima-2 PMID:30563860
- tofu-2: enables, IPI with tofu-1 PMID:37758951
- rac-2: enables, IPI with swan-1 PMID:16980389
- aat-6: enables, IPI with nrfl-1 PMID:22916205
- F08G2.5: enables, IPI with UniProtKB:Q19209 PMID:14704431; IPI with UniProtKB:Q19209 PMID:19123269
- pbs-2: enables, IPI with pbs-3 PMID:11559592
- rfc-3: enables, IPI with rfc-4 PMID:14704431
- lip-1: enables, IPI with fbf-1, fbf-2 PMID:16319922
- ify-1: enables, IPI with sep-1 PMID:12498686; IPI with fzy-1 PMID:12498686; IPI with sep-1 PMID:28263324
- asd-1: enables, IPI with sup-12 PMID:14704431; IPI with sup-12 PMID:25132178
- gei-1: enables, IPI with gex-2 PMID:11922622
- ksr-2: enables, IPI with ndk-1 PMID:23900546
- psmd-9: enables, IPI with rpt-5 PMID:11559592
- let-49: enables, IPI with mdt-21 PMID:10611325
- K10H10.4: enables, IPI with sorb-1 PMID:19447967; IPI with sorb-1 PMID:23549480
- sas-5: enables, IPI with sas-6 PMID:15665853; IPI with sorb-1 PMID:19447967; IPI with sas-6 PMID:23064147; IPI with sorb-1 PMID:23549480; 2 more
- ZK632.12: enables, IPI with C13F10.7 PMID:14704431; IPI with C13F10.7 PMID:19123269
- Y46G5A.20: enables, IPI with slfl-5 PMID:14704431; IPI with slfl-5 PMID:19123269
- ceh-34: enables, IPI with eya-1 PMID:19123269; IPI with eya-1 PMID:20713707; IPI with eya-1 PMID:23791784
- cdc-48.1 (Transitional endoplasmic reticulum ATPase homolog 1): enables, IPI with ubxn-1 PMID:14704431; IPI with cdc-48.2 PMID:19123269; IPI with ubxn-1 PMID:19123269; IPI with ufd-3, ubxn-3, ubxn-4, ubxn-5 PMID:20977550; 3 more
- dys-1: enables, IPI with stn-1 PMID:10561496; IPI with dyb-1 PMID:10561496; IPI with dyc-1 PMID:10996789; IPI with dyb-1 PMID:11895430; 1 more
- fath-1: enables, IPI with daf-3 PMID:14992718
- sams-4: enables, IPI with sams-1 PMID:19123269
- brp-1: enables, IPI with lit-1 PMID:14704431; IPI with lit-1 PMID:26780296
- lin-1: enables, IPI with mep-1 PMID:15689373; IPI with let-418 PMID:17466968; IPI with egl-27 PMID:25567989; IPI with rad-54.L2 PMID:25567989
- nxf-2: enables, IPI with nxt-1 PMID:19123269
- ddr-2: enables, IPI with shc-1 PMID:27984580
- lem-2: enables, IPI with baf-1 PMID:12684533; IPI with lmn-1 (occurs in nucleus; occurs in chromatin) PMID:12684533
- lin-9: enables, IPI with ztf-11 PMID:31386623
- blos-1: enables, IPI with glo-2 PMID:22916203
- mcm-6: enables, IPI with cya-1 PMID:19123269
- lis-1: enables, IPI with nud-2 PMID:16996038
- rab-6.1: enables, IPI with vps-52 PMID:21613545
- ule-3: enables, IPI with nmad-1 PMID:31283754
- lin-56: enables, IPI with lin-15A PMID:21196525
- msh-5: enables, IPI with him-14 PMID:10545458
- frm-1: enables, IPI with lec-1 PMID:14704431; IPI with lec-1 PMID:19123269
- spe-39: enables, IPI with vps-33.1 PMID:19109425; IPI with vps-33.2 PMID:19109425
- hda-1: enables, IPI with pop-1 PMID:11742996; IPI with mep-1 PMID:12507426; IPI with pie-1 PMID:12507426; IPI with nasp-1 PMID:17011494; 4 more
- rpt-5: enables, IPI with rpt-4 PMID:11559592; IPI with psmd-9 PMID:11559592; IPI with rpt-4 PMID:19123269
- ift-81: enables, IPI with ift-74 PMID:17535250
- taf-12: enables, IPI with uad-2 PMID:41298378; IPI with rpb-5 PMID:41298378; IPI with mdt-8 PMID:41298378
- drh-3: enables, IPI with rrf-1 PMID:18007599; IPI with eri-5 PMID:22179787
- ubh-4: enables, IPI with rpn-13 PMID:23770237
- shc-1: enables, IPI with svh-2 PMID:27984580; IPI with ddr-2 PMID:27984580
- ubc-13: enables, IPI with uev-1 PMID:21179194
- sys-1: enables, IPI with pop-1 PMID:15935762; IPI with pop-1 PMID:16890160; IPI with nhr-25 PMID:16890160; IPI with pop-1 PMID:18477457; 1 more
- dlg-1: enables, IPI with vang-1 PMID:20004187; IPI with F53A10.2 PMID:21110867; IPI with prx-5 PMID:21110867; IPI with tac-1 PMID:26780296; 1 more
- nxt-1: enables, IPI with nxf-2 PMID:19123269
- spdl-1: enables, IPI with zwl-1 PMID:18765790; IPI with mdf-1 PMID:18936247
- his-49: enables, IPI with hpl-2 PMID:23028351
- tost-1: enables, IPI with erh-2 PMID:31147388; IPI with pid-3 PMID:31216475; IPI with tofu-6 PMID:31216475; IPI with erh-2 PMID:31216475
- drp-1: enables, IPI with ced-9 PMID:21949250
- fem-1: enables, IPI with ced-4 PMID:10764728; IPI with UniProtKB:P49593 PMID:11559703; IPI with sel-10 PMID:15306688; IPI with fem-3 PMID:17609115; 3 more
- lin-15A: enables, IPI with lin-56 PMID:21196525
- nhr-25: enables, IPI with wrm-1 PMID:16890160; IPI with sys-1 PMID:16890160
- ikke-1 (Inhibitor of nuclear factor kappa-B kinase epsilon subunit homolog 1): enables, IPI with allo-1 PMID:29255173
- cyk-1: enables, IPI with sorb-1 PMID:19447967
- C18A3.3: enables, IPI with let-756 PMID:16672054
- spr-5: enables, IPI with wve-1 PMID:14704431; IPI with hpl-1 PMID:26476455
- K01A6.4: enables, IPI with sgt-1 PMID:19123269
- kbp-3 (Kinetochore-binding protein 3): enables, IPI with knl-1 PMID:15371340
- smo-1: enables, IPI with ubc-9 PMID:11731503; IPI with fan-1 PMID:14704431; IPI with atn-1 PMID:14704431; IPI with mel-26 PMID:14704431; 9 more
- asd-2: enables, IPI with exc-7 PMID:14704431; IPI with mec-8 PMID:19123269; IPI with exc-7 PMID:19123269; IPI with sup-12 PMID:23071450
- atf-8 (BZIP domain-containing protein): enables, IPI with atf-2 PMID:23661758
- C06A5.8: enables, IPI with sorb-1 PMID:19447967; IPI with sorb-1 PMID:23549480
- his-27: enables, IPI with hpl-2 PMID:23028351
- sma-6: enables, IPI with tsp-14, tsp-12 PMID:25978409
- eya-1: enables, IPI with C35E7.2 PMID:14704431; IPI with unc-39 PMID:14704431; IPI with pop-1 PMID:14704431; IPI with ntl-2.1 PMID:14704431; 19 more
- hmbx-1: enables, IPI with C18E9.8 PMID:19123269
- rrc-1 (GTPase-activating protein rrc-1): enables, IPI with F42G2.5 PMID:19447967; IPI with F42G2.5 PMID:23549480
- ddb-1: enables, IPI with cdt-1 PMID:17145765; IPI with wdr-23 PMID:19273594
- pptr-2: enables, IPI with meg-1 PMID:25535836; IPI with meg-3 PMID:25535836; IPI with meg-4 PMID:25535836
- usp-46: enables, IPI with wdr-20, wdr-20, wdr-48, wdr-48 PMID:24356955
- puf-3: enables, IPI with cyb-1 PMID:12445390
- gei-4: enables, IPI with fbxa-196 PMID:14704431; IPI with fbxa-196 PMID:19123269
- sao-1: enables, IPI with dlc-1 PMID:14704431; IPI with dlc-1 PMID:19123269
- nhr-76: enables, IPI with nhr-49 PMID:14704431; IPI with nhr-49 PMID:19123269; IPI with nhr-49 PMID:23791784
- mxl-2: enables, IPI with mml-1 PMID:19632181; IPI with mml-1 PMID:23791784
- C17E7.4: enables, IPI with mig-5 PMID:14704431; IPI with mig-5 PMID:21110867; IPI with mig-5 PMID:26780296
- ptpn-22: enables, IPI with gei-18 PMID:19447967
- slfl-5: enables, IPI with lntl-1 PMID:14704431; IPI with F53G12.4 PMID:14704431; IPI with sftb-2 PMID:14704431; IPI with rei-1 PMID:14704431; 9 more
- bath-41: enables, IPI with cul-3 PMID:13679922
- lin-36: enables, IPI with goa-1 PMID:18629017
- lin-37: enables, IPI with lin-53 PMID:10615043; IPI with lin-53 PMID:17075059; IPI with lin-54 PMID:17075059
- his-2: enables, IPI with hpl-2 PMID:23028351
- mes-3: enables, IPI with nfya-1 PMID:17574230
- mpk-1: enables, IPI with gla-3 PMID:14704431; IPI with gla-3 PMID:19123269
- iff-1 (Eukaryotic translation initiation factor 5A;Eukaryotic translation initiation factor 5A-1;Translation elongation factor IF5A C-terminal domain-containing protein): enables, IPI with dhps-1 PMID:14704431; IPI with dhps-1 PMID:19123269
- unc-116: enables, IPI with tcc-1 PMID:23699393
- pas-5: enables, IPI with pas-4 PMID:11559592
- ndc-80 (Kinetochore protein ndc-80): enables, IPI with him-10 (occurs in Ndc80 complex) PMID:14522947; IPI with him-10 (occurs in Ndc80 complex) PMID:14704431; IPI with knl-1 PMID:15371340; IPI with him-10 (occurs in Ndc80 complex) PMID:17129783
- pxf-1: enables, IPI with R06F6.12 PMID:21110867
- zip-7: enables, IPI with ces-2 PMID:14704431; IPI with pop-1 PMID:19123269; IPI with ces-2 PMID:23661758; IPI with pop-1 PMID:23791784; 1 more
- rme-8: enables, IPI with snx-1 PMID:19763082; IPI with snx-1 PMID:19794415
- unc-16: enables, IPI with jnk-1 PMID:10393177; IPI with klc-2 PMID:14704431; IPI with unc-14 PMID:15563606; IPI with klc-2 PMID:15563606; 2 more
- arrd-7: enables, IPI with wwp-1 PMID:14704431; IPI with wwp-1 PMID:19123269
- F53A10.2: enables, IPI with dlg-1 PMID:21110867; IPI with par-3 PMID:21110867
- rrf-3: enables, IPI with ekl-1 PMID:22179787; IPI with eri-5 PMID:22179787
- bub-1: enables, IPI with mdf-1 PMID:24567362; IPI with knl-1 PMID:26119738
- unc-64: enables, IPI with unc-76 PMID:22451907; IPI with unc-16 PMID:9442061
- ntl-2.1: enables, IPI with eya-1 PMID:14704431; IPI with ntl-3 PMID:19123269; IPI with eya-1 PMID:19123269
- npp-9: enables, IPI with ran-1 PMID:14704431; IPI with ran-1 PMID:19123269
- wwp-1 (E3 ubiquitin-protein ligase wwp-1): enables, IPI with wbp-2 PMID:14704431; IPI with arrd-7 PMID:14704431; IPI with eps-8 PMID:19123269; IPI with dyn-1 PMID:19123269; 6 more
- smu-2 (Smu-2 suppressor of mec-8 and unc-52 protein): enables, IPI with smu-1 PMID:15254247; IPI with smu-1 PMID:19123269; IPI with smu-1 PMID:27150041
- apt-9: enables, IPI with dab-1 PMID:16497226
- vps-51 (Vacuolar protein sorting-associated protein 51 homolog): enables, IPI with vps-52 PMID:14704431; IPI with vps-52 PMID:19123269; IPI with vps-52 PMID:21613545; IPI with cutl-19 PMID:21613545; 1 more
- tfg-1: enables, IPI with sec-16A.1 PMID:21478858
- cla-1: enables, IPI with cat-4 PMID:21110867
- eif-3.D: enables, IPI with uso-1 PMID:14704431
- vps-54: enables, IPI with vps-52 PMID:21613545; IPI with vps-53 PMID:21613545
- zif-1: enables, IPI with pie-1 PMID:12894212
- sir-2.1 (NAD-dependent protein deacetylase sir-2.1): enables, IPI with daf-16 PMID:16777605; IPI with par-5 PMID:16777605; IPI with ftt-2 PMID:16777605; IPI with daf-16 PMID:16860373; 2 more
- gbas-1: enables, IPI with goa-1 PMID:18629017
- acox-1.3: enables, IPI with acox-1.1 PMID:25775534
- prde-1: enables, IPI with tofu-4 PMID:41298378
- zhp-1: enables, IPI with zhp-2 PMID:19123269; IPI with zhp-2 PMID:29521627
- rpn-9: enables, IPI with rpn-8 PMID:11559592; IPI with rpn-11 PMID:11559592
- trpp-3: enables, IPI with trpp-4 PMID:14704431; IPI with allo-1 PMID:14704431; IPI with trpp-4 PMID:19123269
- ccar-1: enables, IPI with sec-3 PMID:14704431; IPI with sec-3 PMID:19123269
- gla-3: enables, IPI with mpk-1 PMID:14704431; IPI with W03F9.2 PMID:19123269; IPI with mpk-1 PMID:19123269; IPI with W03F9.2 PMID:23791784
- gld-2: enables, IPI with gld-3 PMID:12239571; IPI with gld-3 PMID:15454534; IPI with rnp-8 PMID:19460348
- gpa-14: enables, IPI with dop-2 PMID:22280843
- wdr-20 (WD repeat-containing protein 20 homolog;WD_REPEATS_REGION domain-containing protein): enables, IPI with usp-46 PMID:24356955; IPI with usp-46, wdr-48 PMID:24356955
- his-9: enables, IPI with hpl-2 PMID:23028351
- shn-1: enables, IPI with ccep-135 PMID:21110867
- ppfr-4: enables, IPI with pph-4.1 PMID:14704431
- unc-69: enables, IPI with unc-76 PMID:16725058
- sup-36: enables, IPI with fbxc-20 PMID:14704431; IPI with fbxc-53 PMID:19123269
- sec-3: enables, IPI with ccar-1 PMID:14704431; IPI with ccar-1 PMID:19123269
- brc-1: enables, IPI with brd-1 PMID:14711411
- ags-3: enables, IPI with goa-1 PMID:18629017; IPI with lin-10 PMID:21110867; IPI with goa-1 PMID:26780296; IPI with zen-4 PMID:26780296
- let-756: enables, IPI with skr-2 PMID:16672054; IPI with kin-3 (occurs in nucleus) PMID:16672054; IPI with kin-10 (occurs in nuclear speck; occurs in nucleolus) PMID:16672054; IPI with UniProtKB:P31946 PMID:16672054; 7 more
- asna-1: enables, IPI with cee-1 PMID:14704431; IPI with cee-1 PMID:19123269
- ruvb-2: enables, IPI with ruvb-1 PMID:12445390; IPI with ruvb-1 PMID:19123269
- unc-37: enables, IPI with pop-1 PMID:11742996; IPI with ces-1 PMID:14704431; IPI with nhr-67 PMID:14704431; IPI with ces-1 PMID:19123269; 11 more
- ifb-1: enables, IPI with Y56A3A.7 PMID:19123269; IPI with T04C9.1 PMID:19447967; IPI with T04C9.1 PMID:23549480
- ran-1: enables, IPI with npp-9 PMID:14704431; IPI with npp-9 PMID:19123269
- unc-33: enables, IPI with unc-14 PMID:16236031; IPI with klc-2 PMID:16236031
- cdc-42: enables, IPI with par-6 PMID:11412997; IPI with par-6 PMID:16996049; IPI with wsp-1 PMID:19923324; IPI with wsp-1 PMID:20501656; 2 more
- ndk-1: enables, IPI with ksr-2 PMID:23900546
- dyn-1: enables, IPI with B0303.7 PMID:19123269; IPI with wwp-1 PMID:19123269; IPI with gei-18 PMID:19447967; IPI with lst-4 PMID:21148288; 4 more
- uad-2: enables, IPI with tofu-4 PMID:41298378
- cmd-1: enables, IPI with aspm-1 PMID:19219036
- F09F7.5: enables, IPI with lec-1 PMID:14704431; IPI with lec-1 PMID:19123269
- dpy-23: enables, IPI with ced-6 PMID:23696751
- myrf-2: enables, IPI with myrf-1 PMID:28441531
- K08E7.5: enables, IPI with crim-1 PMID:14704431; IPI with abu-10 PMID:14704431; IPI with crim-1 PMID:19123269; IPI with abu-10 PMID:19123269
- his-6: enables, IPI with hpl-2 PMID:23028351
- repo-1: enables, IPI with prp-21 PMID:14704431
- wrn-1: enables, IPI with rpa-1 PMID:18558712; IPI with rpa-2 PMID:18558712; IPI with rpa-1 PMID:22257160; IPI with rpa-2 PMID:22257160
- unc-39: enables, IPI with eya-1 PMID:14704431; IPI with eya-1 PMID:19123269; IPI with eya-1 PMID:23791784
- ftn-1: enables, IPI with ftn-2 PMID:14704431; IPI with ftn-2 PMID:19123269
- sftb-2: enables, IPI with slfl-5 PMID:14704431
- rho-1: enables, IPI with unc-89 PMID:18801371
- top-2: enables, IPI with nmad-1 PMID:31283754; IPI with gcna-1 PMID:31839538
- gck-3: enables, IPI with clh-3 PMID:15684092; IPI with wnk-1 PMID:18049475
- bath-40 (BTB and MATH domain-containing protein 40): enables, IPI with cul-3 PMID:13679922
- cnt-2: enables, IPI with uso-1 PMID:14704431; IPI with uso-1 PMID:19123269
- atn-1: enables, IPI with alp-1 PMID:14704431; IPI with smo-1 PMID:14704431; IPI with C40A11.7 PMID:14704431; IPI with alp-1 PMID:19123269; 3 more
- rab-8: enables, IPI with ehbp-1 PMID:20573983; IPI with ehbp-1 PMID:22869721
- C15H9.2: enables, IPI with znf-782 PMID:19123269
- meg-3: enables, IPI with gex-3 PMID:11922622; IPI with pptr-2 PMID:25535836; IPI with pptr-1 PMID:25535836; IPI with pgl-1 PMID:25535836
- ddl-2: enables, IPI with ddl-1 PMID:14704431; IPI with ddl-1 PMID:19123269; IPI with sorb-1 PMID:19447967; IPI with ddl-1 PMID:22265419
- hrpk-1: enables, IPI with nova-1 PMID:14704431; IPI with sup-46 PMID:14704431; IPI with nova-1 PMID:19123269; IPI with sup-46 PMID:19123269
- src-1: enables, IPI with sap-49 PMID:23549480; IPI with ehs-1 PMID:23549480; IPI with sap-49 PMID:26780296; IPI with ehs-1 PMID:26780296
- sel-10: enables, IPI with skr-1 PMID:10615043; IPI with lin-12 PMID:10615043; IPI with skr-1 PMID:11731503; IPI with skr-1 PMID:14704431; 9 more
- atg-2: enables, IPI with epg-6 PMID:21802374
- unc-41: enables, IPI with UniProtKB:P21707 PMID:18166656; IPI with snt-1 PMID:18166656
- hmr-1: enables, IPI with hmp-2 PMID:10952315; IPI with hmp-2 PMID:12023307; IPI with hmp-2 PMID:12847081; IPI with jac-1 (occurs in adherens junction) PMID:12847081; 2 more
- gei-18: enables, IPI with smg-7 PMID:12554664; IPI with egl-9 PMID:19447967; IPI with ceh-17 PMID:19447967; IPI with vab-3 PMID:19447967; 9 more
- Y43F8B.2 (GSKIP domain-containing protein): enables, IPI with bag-1 PMID:14704431; IPI with bag-1 PMID:19123269; IPI with pfkb-1.1 PMID:19123269
- Y38H6C.8: enables, IPI with sgt-1 PMID:14704431; IPI with sgt-1 PMID:19123269
- air-1: enables, IPI with tpxl-1 PMID:14704431; IPI with tpxl-1 PMID:16054030; IPI with tpxl-1 PMID:17218259; IPI with ubxn-2 PMID:23649807
- sel-7: enables, IPI with mdt-29 PMID:15020414
- pdl-1: enables, IPI with arl-3 PMID:19123269
- sqst-1 (ZZ-type domain-containing protein): enables, IPI with ZK1053.4 PMID:23530068; IPI with epg-7 PMID:23530068
- rbm-3.2: enables, IPI with F54D10.7 PMID:19123269
- nhr-66: enables, IPI with nhr-49 PMID:22511885
- ilcr-1: enables, IPI with ilcr-2 (occurs in plasma membrane) PMID:28099418; IPI with actl-1 PMID:28099418
- cul-2: enables, IPI with zyg-11 PMID:17304241; IPI with zer-1 PMID:17304241; IPI with elc-1 PMID:17304241; IPI with zyg-11 PMID:17609115; 3 more
- sams-1: enables, IPI with sams-3 PMID:19123269; IPI with sams-4 PMID:19123269
- sun-1: enables, IPI with ced-4 PMID:16938876; IPI with zyg-12 PMID:19759181
- ZK1128.7: enables, IPI with txbp-3 PMID:14704431; IPI with txbp-3 PMID:19123269
- wdr-23: enables, IPI with skn-1 PMID:19273594; IPI with ddb-1 PMID:19273594
- sta-1: enables, IPI with F37C4.5 PMID:14704431
- rod-1: enables, IPI with zwl-1 PMID:18765790
- tra-1: enables, IPI with tra-2 PMID:11124807; IPI with tra-2 PMID:11250902
- gei-8: enables, IPI with gex-3 PMID:11922622
- pbs-6: enables, IPI with fbxa-166 PMID:14704431; IPI with wve-1 PMID:14704431; IPI with fbxa-166 PMID:19123269; IPI with wve-1 PMID:19123269
- gex-4: enables, IPI with gop-2 PMID:11731503; IPI with gop-2 PMID:14704431
- T26A8.4: enables, IPI with pie-1 PMID:19123269; IPI with pie-1 PMID:23791784
- him-6: enables, IPI with rmh-1 PMID:27011106
- egl-1: enables, IPI with ced-9 PMID:10846174; IPI with ced-9 PMID:11027303; IPI with ced-9 PMID:15383288; IPI with ced-9 PMID:9604928
- baz-2: enables, IPI with set-6 PMID:32103178
- pptr-1: enables, IPI with akt-1 PMID:19249087; IPI with meg-1 PMID:25535836; IPI with meg-3 PMID:25535836; IPI with meg-4 PMID:25535836
- ceh-17: enables, IPI with sorb-1 PMID:19447967; IPI with gei-18 PMID:19447967
- rack-1 (Small ribosomal subunit protein RACK1): enables, IPI with dnc-2 PMID:19158384; IPI with sipa-1 PMID:21110867; IPI with unc-115 PMID:21124943
- F08F8.9: enables, IPI with T04C9.1 PMID:19447967
- sup-12: enables, IPI with asd-1 PMID:14704431; IPI with asd-2 PMID:23071450; IPI with asd-1 PMID:25132178
- ifa-4: enables, IPI with pac-1 PMID:26780296
- wdr-5.1: enables, IPI with sem-4 PMID:25124442; IPI with egl-27 PMID:25124442
- syg-1: enables, IPI with UniProtKB:O60500 PMID:21858180; IPI with syg-2 PMID:21858180; IPI with UniProtKB:Q7TMB8, UniProtKB:Q8R5H6 PMID:24439377; IPI with syg-2 PMID:24485456
- nhr-234: enables, IPI with nhr-49 PMID:14704431; IPI with nhr-49 PMID:19123269; IPI with nhr-49 PMID:23791784
- nob-1: enables, IPI with gmn-1 PMID:15811859
- vrk-1: enables, IPI with baf-1 PMID:17170708; IPI with lem-4 PMID:22770216; IPI with baf-1 PMID:22770216; IPI with UniProtKB:Q86XL3 PMID:22770216
- zyg-8: enables, IPI with tac-1 PMID:17666432; IPI with efa-6 PMID:26339988
- par-1: enables, IPI with let-99 PMID:17761536
- tsg-101: enables, IPI with vps-37 PMID:19123269
- set-6: enables, IPI with baz-2 PMID:32103178
- mcm-4: enables, IPI with nmad-1 PMID:31283754
- snf-6: enables, IPI with stn-1 PMID:15318222
- gld-1: enables, IPI with oma-1 PMID:25261697
- C36B1.11: enables, IPI with B0261.7 PMID:19123269
- oma-1: enables, IPI with taf-4 (occurs in cytoplasm) PMID:18854162; IPI with DH11.5, taf-4, C27B7.2 PMID:25261697; IPI with spn-4, mex-3, pqn-59, gld-1 PMID:25261697; IPI with oma-2 PMID:25261697; 1 more
- Y39A1A.3: enables, IPI with cct-2 PMID:19123269; IPI with mig-5 PMID:21110867
- lsm-5: enables, IPI with lsm-7 PMID:11731503; IPI with lsm-7 PMID:19123269
- unc-43: enables, IPI with syx-4 PMID:14704431; IPI with syx-4 PMID:19123269
- mut-7: enables, IPI with rde-2 PMID:15653635; IPI with rde-2 PMID:19123269
- meg-2: enables, IPI with eya-1 PMID:14704431; IPI with eya-1 PMID:19123269
- ceh-93: enables, IPI with nmad-1 PMID:31283754
- txbp-3: enables, IPI with ZK1128.7 PMID:14704431; IPI with ZK1128.7 PMID:19123269
- snn-1: enables, IPI with sorb-1 PMID:19447967
- plx-2 (Plexin-2): enables, IPI with mab-20 PMID:17507686
- mdt-15: enables, IPI with nhr-49 PMID:16651656; IPI with sbp-1 PMID:16799563; IPI with nhr-49 PMID:23791784
- npp-5: enables, IPI with mdf-1 PMID:22238360
- mml-1: enables, IPI with mxl-2 PMID:19632181; IPI with mxl-2 PMID:23791784
- unc-54: enables, IPI with unc-45 PMID:23332754
- lin-12: enables, IPI with sel-10 PMID:10615043; IPI with alx-1 PMID:16236769; IPI with sel-8 PMID:16530045; IPI with lag-1 PMID:16530045; 4 more
- sorf-2: enables, IPI with bec-1 PMID:26783301; IPI with sorf-1 PMID:26783301
- npl-4.2: enables, IPI with ufd-1 PMID:11731503; IPI with ufd-1 PMID:14704431
- rfp-1: enables, IPI with ubc-1 PMID:11778048; IPI with ubc-1 PMID:14704431; IPI with ubc-1 PMID:14732404; IPI with ubc-1 PMID:19123269; 1 more
- apa-2: enables, IPI with rme-6 PMID:15895077; IPI with dab-1 PMID:16497226; IPI with rme-4 PMID:18354496; IPI with ced-6 PMID:23696751
- sad-1: enables, IPI with strd-1 PMID:20023164
- eri-1: enables, IPI with dcr-1 PMID:16439208; IPI with dcr-1 PMID:22179787
- trpp-4: enables, IPI with trpp-3 PMID:14704431; IPI with trpp-3 PMID:19123269

GO term: protein binding
Binding to a protein.
Identifier: GO:0005515
Synonyms: protein amino acid binding
Parent terms: is a binding
Child terms with annotated genes: SNARE binding (50); G-protein alpha-subunit binding (8); p53 binding (4); dystroglycan binding (1); signaling receptor binding (166); calmodulin binding (36); lamin binding (3); beta-catenin binding (13); cytoskeletal protein binding (256); transcription factor binding (99); Wnt-protein binding (7); growth factor binding (1); enzyme binding (351); protein domain specific binding (50); cytokine binding (3); clathrin binding (13); cyclin binding (3); heat shock protein binding (34); translation initiation factor binding (8); G-protein beta-subunit binding (2); ubiquitin-like protein binding (28); GTPase activating protein binding (11); histone binding (35); identical protein binding (111); laminin binding (2); proteoglycan binding (3); phosphatidylinositol 3-kinase binding (1); transmembrane transporter binding (4); alpha-catenin binding (4); gamma-catenin binding (1); dynein light chain binding (3); dynein heavy chain binding (6); dynein intermediate chain binding (14); SMAD binding (10); protein dimerization activity (183); cell adhesion molecule binding (33); protein kinase A binding (6); protein-folding chaperone binding (33); phosphoprotein binding (5); misfolded protein binding (6); dynein light intermediate chain binding (6); translation elongation factor binding (1); proline-rich region binding (1); delta-catenin binding (1); 14-3-3 protein binding (2); hedgehog family protein binding (2); scaffold protein binding (3); cullin family protein binding (24); FBXO family protein binding (1); modification-dependent protein binding (20)
